Organism: Rattus norvegicus
Source: Gene Ontology annotations
Aspect: biological process
Evidence codes: IEA electronic annotation; ISO sequence orthology

Genes annotated directly (1):
- Ccr7 (C-C motif chemokine receptor 7): involved in, IEA; ISO

Further genes annotated to more specific terms (11):
Btk, C3, Fcer1a, Fcer1g, Fcgr1a, Fcgr2a, Igg-2a, Igh-6, LOC134481532, RT1-A2, Zp3

GO term: positive regulation of hypersensitivity
Any process that activates or increases the frequency, rate, or extent of hypersensitivity.
Identifier: GO:0002885
Synonyms: up regulation of hypersensitivity; up-regulation of hypersensitivity; upregulation of hypersensitivity
Parent terms: is a positive regulation of acute inflammatory response to antigenic stimulus; is a regulation of hypersensitivity
Regulates: positively regulates hypersensitivity
Child terms with annotated genes: positive regulation of type III hypersensitivity (5); positive regulation of type IV hypersensitivity (1); positive regulation of type I hypersensitivity (7); positive regulation of type II hypersensitivity (8)
